# H3K27me3_iPS-20b

Organism: Homo sapiens
Source: Harmonizome dataset Roadmap Epigenomics Histone Modification Site Profiles
Set type: histone modification site profile
Association: gene-histone modification site profile associations by modification of histone near gene in cell or tissue
Measurement: histone DNA-binding by ChIP-seq

Genes (997):
PEX5L, STK32C, ACSL4, GRIN3A, DCAF12L1, NBEA, SYNE2, CLUL1, ATP1B2, CCN4, TBXT, SEPTIN6, HRC, CYP7B1, MAOB, SYT17, MIR642B, FOXE1, TMEM154, INSRR, SKOR1, ARHGEF26, TSPAN3, FAIM2, MIR1260A,
GMNC, PODXL2, DBNDD2, OPRK1, KCNK6, CCL24, DOCK5, IRAK3, DUSP2, TTLL11, ST8SIA4, MTURN, LOC155060, ZMAT4, VTCN1, GCKR, CYP4X1, ANKMY1, UCN, ME1, BCL6B, RELT, COL26A1, AK4, MTUS1,
GMDS, EN2, MANSC1, NOTCH2, BCRP2, MIR1260B, NTMT2, PRKCA, SLC16A10, SORCS3, SULF2, TTLL13, KCNIP1, PPM1K, GRIA4, PLPPR4, MIR210HG, ADAM23, SEC14L5, NPY2R, ALK, MIR3132, HYMAI, RAMP1, ERVMER34-1,
MIR31HG, CIBAR1-DT, DCBLD1, PLBD1, CWH43, SEMA6C, CRPPA, DPY19L2P4, ADAP1, MYLK, NPL, CFAP58, MVB12B, RP9P, FAM162B, POU2AF3, GALNT14, EPAS1, TMEM45B, ENTPD3, SMO, SRGAP1, NT5C3B, SORBS1, SLC16A3,
LOC646999, RARA, TEAD4, C1QTNF12, MBOAT1, MYF6, GLUD2, GPRC5C, ARHGAP24, RAB27B, KIF26B, MAP3K8, ADCY1, HOXB9, PHLDA2, LOC286189, ACTC1, MIR208A, PLXNA2, NUDT19, STX1B, FERMT1, SMPDL3A, AJUBA, MCAM,
GAL3ST4, LINC02693, TENT5A, LECT2, UNC93B1, C4orf36, MECOM, BAIAP2, PLEC, NODAL, CITED1, CD3G, LIF, ALOX15, PDE10A, PPM1H, EPS8, SHISA2, SYTL2, MLXIP, HCST, CERS1, KRTAP5-10, ADAMTS14, PDGFC,
CIITA, GPR155, CDIP1, PON1, SPINK2, IRAG1-AS1, INPP4B, GGH, CABP1, DLEU7, PAPLN, ABCB9, STAR, ZFYVE9, ANXA2P2, PTGS2, TNFRSF10C, GRIN1, RNF149, MASP1, EHD1, ARC, HS3ST1, HS3ST4, ATRNL1,
CXCL3, ERRFI1, CRYBG1, FXYD5, ZCCHC3, BTBD3, VEGFC, CLDN23, SACK1B, PRKCH, TBC1D9B, PRTG, ADPRH, LRRC56, TFAP2E, EMBP1, SLC16A6, PLEKHF1, D2HGDH, RNF217-AS1, GRM6, PLEKHF2, GRP, NOL4, CYP2U1,
SEL1L3, SPHK1, ITPRID2, PTPRZ1, FGF4, RNF150, NINJ2, SSH1, PXK, CLTCL1, TNIK, PPIL6, WNT10A, BSND, NACAD, JMJD7, RPS6KA2, KREMEN1, SMYD3, GALNT18, FFAR2, SRL, GLT1D1, CHST9, JDP2,
LAMC3, STAC, DSC3, CHRNA3, PARP15, DDHD2, IFIH1, TRAF5, CABP7, FLJ42351, PARP14, VSIG10L, ERBB4, POPDC3, GEM, CHCT1, FAM20A, NADK2, CPEB1, IQCB1, SDC3, ACOT4, SLC5A7, GALR1, IFNA5,
PVT1, ZNF514, ADGRL4, ATP8B1, LOC728084, SMPD2, CD1D, ZNF385A, SOWAHD, GLS2, FBLN7, MIR4475, SHB, MAK, DYDC2, B4GALNT3, C6orf118, NTN4, SYNE3, UMODL1, PCDH1, SGCE, SLC6A11, TLCD3B, LOC392232,
FOXI3, B3GAT2, ABCD2, TAF4B, EPHX1, PTPRU, SLC67A1, IRF8, SCCPDH, SERPINB6, STK17A, CHST13, DCAF12L2, RELL1, PLD1, SLAMF9, HCN1, BEST2, VSTM4, CD8B, ATP11A, P2RX5, SLC25A33, CDCP1, CNTNAP4,
SSPOP, ARAP2, ACHE, SH3GL3, GDF1, MCF2L-AS1, KRT76, RAB42, CEP170B, CARMIL3, S1PR3, IRAK2, TMEM108, CSPG4, MRAP2, ZNF529, LBX1, LOC283856, MIR3908, TAFA4, CA8, SCT, SIGLEC7, TAT, FAM174B,
MCF2L, SGK1, ZMYND11, ARMC3, SCARF1, NKX2-6, AMPD3, CD59, SYPL1, KCNS1, PCDH10, GAS1, ATXN8OS, SLC35G2, CCDC38, ARRB1, ARSJ, ATOH7, TOMM20L, CACNA1G, SH3GL2, ADAM12, KIAA0087, TBC1D20, FAM120A2P,
LOC100507424, LINC03042, TRIM47, VAMP5, ASPHD2, COL25A1, PPM1M, EDNRA, SEMA3C, CA13, TACR3, PLAU, TMEM170B, CLDN3, CYFIP2, NKAIN3, JAM2, SLC6A15, MGAT4A, BCL2L10, SLC48A1, EOGT, CABCOCO1, MARK2P9, ADGRG6,
TEAD3, CNKSR2, KCNK5, RILPL2, TLCD5, ISL2, LOC284395, STBD1, COL11A1, MAN1A2, CA3, ZDHHC2, GRID2, FAM149A, LRRC34, APOF, C9orf50, APPL1, SMAGP, ERICH6B, GPR37, APBB2, CRAMP1, ARHGAP33, UBE2D4,
CDS1, ETHE1, CLSTN1, ALOX12, LINC00475, ULK2, KHK, UNC45B, PCED1A, ABHD17C, TRIM25, COL16A1, FXYD7, IFIT5, LRRC8C, PPM1N, SYNPO2, BCR, AKR7A2, EPHA6, CD70, RAB40B, ZNF491, CDKL1, STK10,
FLJ22184, CLUH, EPB41, MCFD2, CHRD, LRRC8C-DT, GAS6, PDZD4, HMSD, CNNM2, TGM5, ABCA17P, ZNF415, AP1M2, GPRC5A, KCTD8, AIRE, TTC7B, DRC1, PEG10, DACH2, WHAMMP3, SPECC1, PTCH2, GLTP,
CLDN1, AGPAT3, STAT5A, ETV4, SLC6A2, TMEM62, FSTL3, OSBPL6, CRACDL, TEX55, OGDHL, NPR3, SGIP1, DPY19L2, LILRB5, FSCN1, NR0B1, CCDC85B, FOLR2, MYO15B, FEZF1, SH2B3, IDH2, AKAP7, GRIN2D,
LIN7A, HS3ST3B1, LOX, ADGRB3, RHPN1-AS1, STK17B, COL21A1, PRELP, MIR190B, ARHGEF17, SLC25A43, PPL, SULT4A1, ZFP30, AEBP1, USP18, P2RX5-TAX1BP3, KBTBD11, BARHL1, SLC39A8, TCFL5, RASL10A, SGK3, ARHGEF37, CD109,
EMP2, GAB3, MIR203B, FAM171B, SFN, PCSK5, USH1C, EGFL6, ZBTB42, TMEM130, TMEM235, KRABD3, PLA2G7, MOXD1, PNMA1, ZNF382, BNIP3, PDK4, ROBO2, SLC5A8, ICA1, TMSB15A, C2CD2L, CYTH4, CNTN5,
MC5R, GSTO1, DGKI, LHCGR, XYLT2, FAM131B, ZDHHC23, RIPOR1, MFSD2B, DUSP5, LRRC8E, CCDC13, B3GNT4, SNX30, RBM24, MIR299, HMX3, KLHL32, NDFIP1, CACNA1H, TRPC6, ALDH3A1, BPNT2, EPHA3, COL6A2,
PTPDC1, MTERF2, GJC3, ARHGAP26, EGR2, LOC145837, DNMBP, HRK, VWDE, FBP1, MGAT5B, LONRF2, QTMAN, MARCO, PARP12, SLIT1, RASD2, PKP2, MITF, KCNJ8, GFRA1, ASIC4, SHMT2, CNOT6L, LRCH1,
SGMS2, SLC35E4, CARNS1, GPX7, SDK1, TMC6, SNED1, HLA-L, CLIP2, TSPAN7, COBL, NRK, RASSF6, SNTA1, SNX22, RNF141, LPGAT1, ERN1, SLC38A8, CACNA1D, PDE3A, RAD51L3-RFFL, LRRK2, CHN2, ADCY6,
KCNH8, KRTAP5-11, SYT10, VSNL1, ANKRD18B, DYDC1, SLC2A4, ADCY2, SDR16C5, PPP1R13B, EVI5L, PKIA, TBX15, ABCB4, LDLRAP1, NMU, ZNF584, TMEM52, SLC16A11, TEX26, TMTC2, CD83, CD82, MTMR7, SLC22A17,
CIART, SMOX, FNIP2, DNAH8, CPQ, C1QTNF4, NPPC, KCNIP3, MIR4716, SLC46A3, LRRC20, DEFB135, MIR1258, FAS, ADCK2, PLA2G15, CALCR, ADAMTS15, PRR35, EFNB1, CCKAR, IKZF3, TBC1D8, S1PR1, AMFR,
NDP, SLC7A6, STOML1, STX1A, LINC02908, SCN9A, SHISA9, EAF2, ZNF804A, TPPP3, ROPN1L, LMF1, OPRM1, CLTB, CDH1, FUT9, GABRG2, ANKS1B, PAG1, SESTD1, TNFRSF1B, RNF39, SLC66A1, LOC100287846, WNT5B,
ETS2, PIK3CD, BMAL2, CHST2, PTGDS, PSEN2, LINC00229, NALCN, DTNBP1, SLC15A1, KANK3, SEC14L2, AKR7A3, PPFIBP2, LOC100288974, EIF5A2, CPNE4, RNF130, ADAMTS9-AS2, NEK5, EHD3, STOX1, ZNF488, KCNJ3, ENHO,
EPHX4, PALM2AKAP2, UPK1B, PAK3, CDH12, ABCA5, ADAMTS7, F2RL1, CDH18, RHPN1, GRK4, ITGAV, ADAMTSL4, CMYA5, FTCDNL1, GPR135, IL15RA, LRRC25, REL, CPVL, VIPR1, HERC5, MEDAG, TMEM268, AFF2,
APH1B, ZNF396, PMEPA1, DAB2, DGKZ, PCDHGB6, MIR147B, EDEM1, CIAO2B, GALNTL6, MIR203A, RASIP1, A4GALT, SLC16A12, LPIN1, ASTN2, ACKR3, GYPC, SIK1, NMBR, CHD5, HLA-DPB2, SEC31B, NANP, SLC52A1,
GDPD5, LYN, ROCK1, GSAP, HS3ST3A1, MGC2889, HBEGF, PHF19, ACADL, ESRP2, FHL1, HTR1E, CA2, ABHD12B, CIMIP6, ADAMTS16, ZNF385B, JMJD7-PLA2G4B, TSPAN33, XKRX, HAGHL, ANXA4, CMBL, MKLN1, KLHL17,
IGDCC4, CD38, SLC36A2, TRIM54, MBNL2, CLIP4, PPM1E, CTSV, LRRC18, LACRT, DMRT1, ALOX5, ALDH2, DENND1B, IL17C, CRCT1, LETM2, LOXL1, PLD5, IL12B, OR2W5, ARHGEF3, GLRB, TMOD2, KRT85,
SIGMAR1, ABCA3, JAG2, EXO5, SNCA, CIBAR1, SPTBN4, NXPE3, GRIN3B, OSBPL3, TTC39A, RAPGEF4, RARB, ST6GALNAC5, KLHL25, LDHC, SLC4A4, FRMPD4, MTMR6, ALKAL1, ITPR1, IL4R, SH3BP2, TTC29, CDH15,
OCLN, PARP16, COL9A2, SLC7A4, PTPRR, LYSMD2, FGF9, DDX60L, NPB, TTBK2, DIABLO, PARP4, WIPI1, CD177, GSDME, GGACT, MIR642A, ADAM8, SPON1, IL17D, GNAO1, NOTCH2NLA, PLLP, SLC22A4, DEFB127,
TBX21, CRY2, SNAI3, TMEM132A, PDZRN3, INSYN2A, ARL10, NEK3, RNF144B, SNORD114-21, AARD, NR3C2, PYY, ZBTB8A, JHY, PPP1R3G, EFCAB13, SLC24A3, ESRP1, HLTF, JMY, ZNF777, DUSP8, IGFBP2, FNDC8,
ARSI, RIPOR2, SLCO4C1, SCOC, SCN8A, MATN3, NLRP6, EVC2, FGF19, CLVS1, ARL5C, WIPF1, ITGA3, GAA, GNMT, CNRIP1, TEKT2, BCAR3, KCNE5, GPR12, TMEM59L, SPIRE1, PRELID2, DOC2A, ANXA3,
SH2D4A, HSPB1, MIR4708, E2F2, DMKN, IGSF11, RCSD1, PLAUR, RAMP3, GNPDA2, IL12A, LAMA3, MYOF, FOXF2, CHCHD10, PPM1F, DMRTC2, LOC389033, STX2, GNG2, F2R, OVOL2, MXI1, TIMP4, KCNK12,
DAPK2, RAB6C, TXNIP, FRAT1, AQP3, RPL31P11, ACER2, KCTD1, IL1RAPL1, SOBP, GFRA3, ACOT12, DEXI, OXCT1, GKAP1, ABCG2, UNC5D, AK7, TF, JCAD, B4GALNT2, TSC22D3, ISM2, EMILIN2, BHMT,
XYLB, VPS16, AGPAT2, MIR4470, TSPO, SLC43A1, IL15, ANKDD1A, ANKRD13A, SMAD9, PAX4, HCRTR1, PKDCC, TOX, CCDC8, ANK3, CD300A, SPATA6L, QSOX1, RGS10, LOC284080, SEMA4F, GREM2, TEX30, ZYG11A,
FHIP2B, CTNND2, WNT2, CACNG4, SCUBE2, MACROH2A1, FREM3, SLC35F2, TRNP1, MANBA, NPTXR, CHRDL1, LPAR1, SH3RF1, PPARGC1A, RNF180, NTNG1, ERO1A, VWA1, ZNF324B, CYS1, SERTAD4
